microRNA set: positive regulation of wound healing, spreading of epidermal cells (GO:1903691)
Species: Homo sapiens
Database: miEAA, GO Annotations mature

microRNAs (1):
- hsa-miR-221-3p
